STAT2 (signal transducer and activator of transcription 2)
Homo sapiens, UniBind robust binding sites

Method: ChIP-seq peaks with a well-placed motif match, within 1000 bases of a transcription start site; from most of the collection's experiments

Genes with a site, most supported first (723):
ISG15, AL645608.1, NADK, PNRC2, IFI6, ADPRS, SPATA1, GNG5, ENSG00000284882, MOV10, RN7SL473P, ADAR, RUSC1, RUSC1-AS1, IFI16, BLZF1, NME7, TOR1AIP1, AL353708.3, GS1-279B7.1, CFH, ENSG00000289697, TMCC2, CR1L, CD46P1,
HNRNPU, BX323046.1, DCLRE1C, ARL5B, ENSG00000228667, IFIT3, IFIT1, LIPA, IFIT5, IFITM1, IFITM3, IRF7, TRIM21, ENSG00000291144, HBD, TRIM34, TRIM5, TRIM22, BATF2, NDUFV1, NDUFV1-DT, AP003385.3, ENSG00000260877, MAGOHB, STAT2,
CDK17, OAS1, OAS3, OAS2, OASL, OASL2P, ENSG00000280311, EPSTI1, PHF11, IRF9, PSMA3, MAX-AS1, DGLUCY, IFI27, VRK1, B2M, PATL2, TRIM69, STOML1, PML, SEMA4B, LINC00921, ENSG00000290183, UBFD1, EARS2,
RBBP6, ALDOA, AC093512.1, ENSG00000260249, NLRC5, MLKL, ENSG00000261471, XAF1, CD68, ENSG00000277511, SLFN12L, GSDMB, DHX58, COASY, IFI35, DBF4B, TRIM25, AC015912.3, TSPOAP1-AS1, LGALS3BP, TEX19, SHFL, IER2, HSH2D, BST2,
BISPR, ATP13A1, AKT2, PRKD2, NAPA, CD33, RSAD2, CMPK2, MIR3681HG, ENSG00000290030, EIF2AK2, PRKCE, PNPT1, POLR1B, RBM43, NMI, IFIH1, GCA, CHROMR, ORC2, ENSG00000183308, TRIP12, FBXO36, SP110, SP140L,
SP100, RBCK1, SAMHD1, ZNFX1, ZFAS1, SNORD12C, ENSG00000277830, HELZ2, LOC105372738, DYRK1A, MX1, USP18, APOL6, APOL2, APOL1, MRTFA, AZI2, ZCWPW2, ENSG00000283563, MYD88, LOC105377035, ENSG00000280173, SHISA5, DCP1A, FOXP1,
ENSG00000270562, PARP9, DTX3L, PARP14, PLSCR1, LINC02068, RTP4, LAP3, DHX15, HERC6, EXOSC9, SMARCA5, DDX60, DDX60L, IRF2, IRF2-DT, AC099343.4, ENSG00000250106, SCAMP1, SCAMP1-AS1, LNPEP, AC009126.1, ENSG00000197536, ENSG00000283782, Y_RNA,
RIPK1, ENSG00000272277, C6orf62, LINC02828, HLA-E, MDC1, TUBB, TAP2, ENSG00000250264, PSMB8-AS1, PSMB8, PSMB9, TAP1, CUTA, CMTR1, MAD2L1BP, GTPBP2, TENT5A, LINC02542, POU3F2, SNX3, ENSG00000286562, RNY3P11, NCOA7, SLC18B1,
AL627422.2, AL135910.1, GPR146, GTF2I, SAMD9, SAMD9L, TRIM56, NAMPT, ENSG00000004866, TMEM140, ZC3HAV1, PARP12, PPP2R2A, NUDCD1, ENY2, MIR1207, PVT1, ENSG00000291308, PARP10, RIGI, CHMP5, BAG1, TDRD7, AL512590.3, TRIM14,
ICMT, ICMT-DT, ACOT7, FBXO6, SRSF10, PHACTR4, PEF1, ENSG00000235790, AC114488.3, AL354702.2, ZMPSTE24, ENSG00000259943, LOC107984948, ENSG00000290081, NRDC, JAK1, ENSG00000288804, IFI44L, SH3GLB1, CLCA4-AS1, LOC105378842, RNU4-59P, GCLM, STRIP1, LOC105378895,
LIX1L-AS1, RBM8A, ENSG00000280778, ENSG00000289565, ENSG00000230832, RNVU1-8, SETDB1, ZNF687, ZNF687-AS1, ENSG00000289935, SLC39A1, CREB3L4, AL358472.3, HAX1, MIR4258, MUC1, MRPL24, AIM2, USF1, ENSG00000289141, ATF6, ATF6-DT, SLC9C2, RABGAP1L, ENSG00000289573,
DHX9, ENSG00000287808, RO60, UCHL5, CDC73, BTG2, RBBP5, ELK4, DTL, INTS7, NENF, LOC105372906, SDE2, ENSG00000289341, ARID4B, GGPS1, TBCE, PRKCQ-AS1, MASTL, YME1L1, ENSG00000271220, CREM, BMS1, TACR2, VDAC2,
IFIT2, ENSG00000224289, SLC25A28, CWF19L1, WDR11, WDR11-DT, IFITM2, ENSG00000288681, TRIM6, TRIM6-TRIM34, MRPL17, ENSG00000254554, WT1, CD59, TRIM44, ZNF408, ARHGAP1, NUP160, OR4D9, LOC102723575, SLC15A3, TUT1, ENSG00000255508, ENSG00000289259, MALAT1,
EHBP1L1, ENSG00000289339, ENSG00000290026, MUS81, CFL1, DRAP1, C11orf68, UNC93B1, DLG2, TMEM126B, LOC101929174, PIWIL4, HMBS, SPA17, SIAE, KDM5A, CCDC77, C12orf57, RNU7-1, U47924.2, C1RL, C1RL-AS1, ENSG00000255977, LINC02366, ETV6,
AC022509.4, IPO8, AC012673.1, ENSG00000276058, IFITM3P2, DHH-AS1, SMARCD1, LIMA1, SMARCC2, AC073896.4, AC026120.3, TBC1D30, GNS, ENSG00000288591, TMPO, TMPO-AS1, RPL9P24, ALDH1L2, WASHC4, ENSG00000257221, AC068790.3, GTF3A, BRCA2, ZAR1L, TPT1,
ENSG00000170919, AL138963.4, ENSG00000279677, GPR180, TNFSF13B, C14orf93, SLC7A8, RPL27P1, AL121852.1, RALGAPA1, LINC02288, STON2, DYNC1H1, ATP10A, ARHGAP11B-DT, ARHGAP11B, ARHGAP11A, ENSG00000262728, ARHGAP11A-SCG5, EMC4, EHD4, TMEM62, MFAP1, AP4E1, ENSG00000273674,
RAB27A, AC018926.2, POLR2M, SNX1, CIAO2A, AC100830.2, AC100830.3, ENSG00000289992, CALML4, WHAMM, ISG20, UNC45A, SOCS1, MIR548H2, ENSG00000262587, LCMT1P1, LCMT1, LCMT1-AS1, ENSG00000205534, ENSG00000279583, QPRT, SPN, ENSG00000261680, KAT8, AC135050.5,
GINS3, AC009118.2, DDX19A, DDX19A-DT, ENSG00000260156, VPS9D1, TUBB3, AC092143.2, RILP, ENSG00000262810, ANKFY1, ALKBH5, LGALS9, PEX12, 7SK, MLLT6, PNMT, CASC3, LOC105371773, CCR7, AC068234.3, ENSG00000249406, SMARCD2, RPL17P41, RPL38,
SPHK1, CYTH1, RNF213, MIR4740, ASPSCR1, HEXD, CYBC1, AC132938.6, ENSG00000266604, INO80C, ENSG00000267140, ENSG00000289891, PMAIP1, SBNO2, ENSG00000288906, GNA15-DT, ENSG00000252408, LRG1, ENSG00000267385, ENSG00000064489, RFXANK, ENSG00000213999, BORCS8, LSR, CATSPERG,
ENSG00000268510, IFNL1, ENSG00000288919, AXL, CCDC9, AC008532.1, GRWD1, PLEKHA4, PPP1R15A, VRK3, ZNF473, NR1H2, ENSG00000269580, ENSG00000186152, AC010327.5, AC010327.7, PPP6R1, ZNF460, ZNF460-AS1, RPS7, LOC124907726, NOL10, RN7SL832P, AC012456.2, SMC6,
GEN1, ENSG00000289567, RASGRP3, AC009413.2, FOXN2, LOC105374593, ENSG00000288986, TIA1, ENSG00000235035, MTHFD2, INO80B, INO80B-WBP1, ENSG00000233872, LOC105373496, TXNDC9, EIF5B, BUB1, LOC105373554, CLASP1, NIFK-AS1, SAP130, SCN9A, LINC01305, STAT1, NABP1,
ENSG00000288900, RNU6-169P, LINC01825, CFLAR, ENSG00000279964, ENSG00000289157, INPP5D, LINC01433, SCAND1, AL359555.2, ENSG00000289848, ENSG00000289895, RIPOR3, CASS4, STX16, CABLES2, OGFR, BTG3, ENSG00000233236, MRPL39, HEMK2, ENSG00000159216, SETD4, MORC3, AP000692.2,
CLDN14-AS1, ENSG00000289221, MX2, PDXK, ENSG00000226543, DGCR8, ENSG00000227201, Z82244.1, GTPBP1, TNRC6B, FANCD2, ENSG00000291078, ENSG00000186448, ENSG00000233509, UBA7, PROS1, NFKBIZ, ENSG00000244065, HLTF, HLTF-AS1, TNFSF10, GNB4, RPL29P34, THPO, ENSG00000289500,
LINC02026, SLBP, PI4K2B, RHOH, ADAMTS3, ANKRD17, SCARB2, FAM47E, HNRNPD, ENSG00000272677, AFF1, HERC5, GSTCD, INTS12, ALPK1, SYNPO2, LOC101927259, SCLT1, C4orf33, NAF1, HPF1, AC012055.1, CENPU, C5orf22, DROSHA,
AC008964.1, ANXA2R, ANXA2R-AS1, GPBP1, KIF2A, ENSG00000288643, ADAMTS6, SSBP2, ERAP2, GIN1, PPIP5K2, ENSG00000249689, PHYKPL, AC008443.9, MIR4645, TRIM38, H4C1, H4C2, H4C5, H4C8, ENSG00000289447, PRSS16, H3C10, AL358933.1, ZSCAN16-AS1,
TRIM26, PRRC2A, ENSG00000289375, HSPA1A, HSPA1L, HSPA1B, ENSG00000289829, SNORD48, SNHG32, SKIC2, NELFE, TAPBP, ENSG00000196114, ILRUN, ILRUN-AS1, SNRPC, ANKS1A, PI16, ENSG00000289216, CENPQ, MMUT, CDC50A, TMEM30A-DT, RNGTT, ENSG00000280277,
ENSG00000289931, CD164, CEP85L, ASF1A, AKAP7, RPS12, SNORD101, VTA1, NMBR, WTAP, TOMM7, ENSG00000286703, ENSG00000289109, ZNRF2, URGCP, ZNF107, RFC2, POR, MIR4651, ENSG00000289059, COL1A2-AS1, DNAJC2, PSMC2, RINT1, CCDC71L,
LINC02577, IRF5, SSBP1, WEE2-AS1, GSTK1, VPS37A, CNOT7, AC100861.2, CA1, NBN, KLF10, LRP12, MIR1205, CD274, ENSG00000291185, IFT74, IFT74-AS1, DNAJA1, APTX, NFX1, CARD19, LOC101927993, HEMGN, STX17, ENSG00000255145,
ZNF189, MRPL50, WHRN, PSMB7, LOC124900275, TOR1A, ENSG00000279073, MBTPS2, EIF2S3, POLA1, SLC38A5, SNX12, SLC25A53, PSMD10, ATG4A, NXT2, ENSG00000101883, NKAPP1, CUL4B, FMR1, FMR1-AS1, ENSG00000274086, IKBKG
